Set: GOBP_OOCYTE_DIFFERENTIATION
Species: Homo sapiens
Database: MSigDB 2026.2.Hs, GO biological process
Description: oocyte differentiation
Exact source: GO:0009994

Members (45):
RAB24, MOS, RXFP2, IGF1, OOSP2, ZAR1, NPR2, ZP3, IL12B, SOHLH1, CCNB1, YTHDF2, PABPC4L, EDNRA, YBX2, PDE3A, FIGLA, TDRD1, WASHC5, PLD6, MEIOC, WEE2, SIRT2, NPPC, ZAR1L,
EDN1, TDRD7, TDRD6, PABPC1L, ZGLP1, KMT2D, TDRKH, EREG, TUT7, BNC1, YTHDC2, TDRD5, FOXL2, TUT4, NPM2, ANG, LSM14B, SOHLH2, TUBB8, DCAF13
